Set: protein localization to early endosome (GO:1902946)
Species: Danio rerio
Database: FishEnrichr library GO Biological Process GeneRIF Predicted zscore
Set type: genes predicted for the term from their co-expression with genes already linked to it

Genes (87):
- aqp8a.1 (aquaporin 8a, tandem duplicate 1)
- atp2a1 (ATPase sarcoplasmic/endoplasmic reticulum Ca2+ transporting 1)
- cav1 (caveolin 1)
- cav3 (caveolin 3)
- cavin1b (caveolae associated protein 1b)
- cd2ap (CD2 associated protein)
- cdh2 (cadherin 2, type 1, N-cadherin (neuronal))
- cdh5 (cadherin 5)
- cdon (cell adhesion associated, oncogene regulated)
- cemip2 (cell migration inducing hyaluronidase 2)
- chrnd (cholinergic receptor nicotinic delta subunit)
- col12a1a (collagen, type XII, alpha 1a)
- col18a1a (collagen type XVIII alpha 1 chain a)
- col1a1a (collagen, type I, alpha 1a)
- col1a1b (collagen, type I, alpha 1b)
- col2a1b (collagen, type II, alpha 1b)
- col4a5 (collagen type IV alpha 5 chain)
- col4a6 (collagen, type IV, alpha 6)
- creb3l2 (cAMP responsive element binding protein 3 like 2)
- csnk1da (casein kinase 1, delta a)
- dtnba (dystrobrevin, beta a)
- dusp6 (dual specificity phosphatase 6)
- ehd1b (EH domain containing 1b)
- epas1b (endothelial PAS domain protein 1b)
- epha4a (eph receptor A4a)
- fgfr2 (fibroblast growth factor receptor 2)
- flt1 (fms related receptor tyrosine kinase 1)
- fras1 (Fraser extracellular matrix complex subunit 1)
- frem1b (Fras1 related extracellular matrix 1b)
- frem3 (Fras1 related extracellular matrix 3)
- fzd2 (frizzled class receptor 2)
- gas6 (growth arrest specific 6)
- gna12a (G protein subunit alpha 12a)
- heg1 (heart development protein with EGF like domains 1)
- hspg2 (heparan sulfate proteoglycan 2)
- iars1 (isoleucyl-tRNA synthetase 1)
- igf2b (insulin like growth factor 2b)
- il6st (interleukin 6 cytokine family signal transduce)
- inppl1a (inositol polyphosphate phosphatase like 1a)
- itgb1a (integrin subunit beta 1a)
- jam3b (junctional adhesion molecule 3b)
- jupa (junction plakoglobin a)
- kdr (kinase insert domain receptor (a type III receptor tyrosine kinase))
- krt8 (keratin 8)
- lum (lumican)
- macf1a (microtubule actin crosslinking factor 1a)
- mef2ca (myocyte enhancer factor 2ca)
- meis1b (Meis homeobox 1 b)
- mmp14b (matrix metallopeptidase 14b (membrane-inserted))
- mmp15b (matrix metallopeptidase 15b)
- myh10 (myosin, heavy chain 10, non-muscle)
- myh9a (myosin, heavy chain 9a, non-muscle)
- mylpfa (myosin light chain, phosphorylatable, fast skeletal muscle a)
- myo18aa (myosin XVIIIAa)
- myo18ab (myosin XVIIIA b)
- myo1cb (myosin Ic, paralog b)
- net1 (neuroepithelial cell transforming 1)
- notch1b (notch receptor 1b)
- notch3 (notch receptor 3)
- pard6gb (par-6 family cell polarity regulator gamma b)
- piezo1 (piezo type mechanosensitive ion channel component 1 (Er blood group))
- pkd2 (polycystic kidney disease 2)
- plod1a (procollagen-lysine, 2-oxoglutarate 5-dioxygenase 1a)
- plxnb2a.1 (plexin b2a, tandem duplicate 1)
- ppp2r3a (protein phosphatase 2, regulatory subunit B'', alpha)
- prkar1aa (protein kinase, cAMP-dependent, regulatory, type I, alpha (tissue specific extinguisher 1) a)
- quob (quattro b)
- rock2a (rho-associated, coiled-coil containing protein kinase 2a)
- rpl5a (ribosomal protein L5a)
- slit3 (slit homolog 3 (Drosophila))
- smyd1b (SET and MYND domain containing 1b)
- smyhc1 (slow myosin heavy chain 1)
- sparc (secreted protein, acidic, cysteine-rich (osteonectin))
- sptan1 (spectrin alpha, non-erythrocytic 1)
- stac3 (SH3 and cysteine rich domain 3)
- sulf1 (sulfatase 1)
- tgfb3 (transforming growth factor, beta 3)
- tnnt3a (troponin T type 3a (skeletal, fast))
- tp53bp2a (tumor protein p53 binding protein, 2a)
- tp63 (tumor protein p63)
- trpv4 (transient receptor potential cation channel, subfamily V, member 4)
- vclb (vinculin b)
- vdac2 (voltage-dependent anion channel 2)
- vgll4b (vestigial-like family member 4b)
- wls (Wnt ligand secretion mediator)
- yap1 (Yes1 associated transcriptional regulator)
- zeb1b (zinc finger E-box binding homeobox 1b)
